GO term: epsilon DNA polymerase complex
Species: Xenopus laevis
Database: Gene Ontology annotations
Description: A heterotetrameric DNA polymerase complex that catalyzes processive DNA synthesis in the absence of PCNA, but is further stimulated in the presence of PCNA. The complex contains a large catalytic subunit and three small subunits, and is best characterized in Saccharomyces, in which the subunits are named Pol2p, Dpb2p, Dpb3p, and Dpb4p. Some evidence suggests that DNA polymerase epsilon is the leading strand polymerase; it is also involved in nucleotide-excision repair and mismatch repair.
Identifier: GO:0008622
Synonyms: DNA polymerase epsilon complex
Parent terms: is a DNA polymerase complex; is a nuclear protein-containing complex; part of nuclear chromosome
Aspect: cellular component
Evidence codes: IEA electronic annotation

Genes annotated directly (2):
- pole.L (polymerase (DNA directed), epsilon, catalytic subunit L homeolog): part of, IEA
- pole2.L (polymerase (DNA directed), epsilon 2, accessory subunit L homeolog): part of, IEA
